Pathway: aerobic respiration -- electron donors reaction list
Species: Mus musculus
Database: MouseCyc, ConsensusPathDB

Genes (7):
- Gpd1 (glycerol-3-phosphate dehydrogenase 1 (soluble))
- Gpd2 (glycerol phosphate dehydrogenase 2, mitochondrial)
- Ldhd (lactate dehydrogenase D)
- Sdha (succinate dehydrogenase complex, subunit A, flavoprotein (Fp))
- Sdhb (succinate dehydrogenase complex, subunit B, iron sulfur (Ip))
- Sdhc (succinate dehydrogenase complex, subunit C, integral membrane protein)
- Sdhd (succinate dehydrogenase complex, subunit D, integral membrane protein)
